# RMER

Organism: Caenorhabditis elegans
Source: WormBase anatomy annotations

Ring motor neuron

Genes expressed here (43):
- abi-1 (SH3 domain-containing protein): WBPaper00032514
- acr-14 (AcetylCholine Receptor): WBPaper00025141
- add-1 (Adducin-related protein 1;Class II aldolase/adducin N-terminal domain-containing protein): WBPaper00040733
- ahr-1 (Aryl hydrocarbon receptor protein 1): WBPaper00013450; WBPaper00006431 | enriched, WBPaper00061340
- alr-1 (Homeobox ARX homolog alr-1): WBPaper00025052; WBPaper00060123 | enriched, WBPaper00061340
- cam-1 (Tyrosine-protein kinase receptor cam-1): WBPaper00003851; WBPaper00037046 | enriched, WBPaper00061340
- ceh-27 (Homeobox domain-containing protein): WBPaper00060123 | enriched, WBPaper00061340; WBPaper00061651
- ceh-32 (Homeobox protein ceh-32): WBPaper00060123 | enriched, WBPaper00061340; WBPaper00061651
- ceh-44 (Homeobox protein cut-like ceh-44): WBPaper00060123 | enriched, WBPaper00061340
- ceh-48 (One cut domain family member): WBPaper00060123 | enriched, WBPaper00061340
- ceh-5 (Homeobox protein ceh-5): WBPaper00059932 | enriched, WBPaper00061340
- ckr-1 (G-protein coupled receptors family 1 profile domain-containing protein): WBPaper00062494
- clh-6 (Chloride channel protein): WBPaper00004547
- dsh-1 (DiSHevelled related): WBPaper00037046
- exc-7 (RRM domain-containing protein): WBPaper00058767 | enriched, WBPaper00061340
- glr-1 (Glutamate receptor 1): WBPaper00002309; WBPaper00060815 | enriched, WBPaper00061340
- glr-4 (GLutamate Receptor family (AMPA)): WBPaper00060815
- glr-5 (GLutamate Receptor family (AMPA)): WBPaper00004567
- gpla-1 (Bursicon): WBPaper00065640
- gplb-1 (Glycoprotein hormone subunit beta domain-containing protein): WBPaper00065640
- lim-6 (LIM/homeobox protein lim-6): WBPaper00003509; WBPaper00060123 | enriched, WBPaper00061340; WBPaper00061651
- lim-7 (LIM/homeobox protein lim-7): WBPaper00060123 | enriched, WBPaper00061340
- lin-41 (Protein lin-41): WBPaper00061922
- madd-4 (Protein madd-4): WBPaper00040335 | enriched, WBPaper00061340
- mod-1 (Serotonin-gated chloride channel mod-1): WBPaper00041535
- msi-1 (RNA-binding protein Musashi homolog 1): WBPaper00045009
- nmr-1 (LITAF domain-containing protein): WBPaper00060815
- ntr-2 (Nematocin receptor 2): WBPaper00041684
- odr-2 (Homolog of Odr-2 (Two);Protein quiver;Protein sleepless): WBPaper00004498 | enriched, WBPaper00061340; WBPaper00061651
- rig-4 (Protein sidekick homolog): WBPaper00033047 | enriched, WBPaper00061340
- rig-6 (Contactin rig-6): WBPaper00033047
- ser-2 (G-protein coupled receptors family 1 profile domain-containing protein;Tyramine receptor Ser-2): WBPaper00006180; WBPaper00024620; WBPaper00060815 | enriched, WBPaper00061340; WBPaper00061651
- snf-11 (Transporter): WBPaper00024600; WBPaper00027352; WBPaper00050266 | enriched, WBPaper00061340; WBPaper00061651
- sox-2 (HMG box domain-containing protein;Transcription factor sox-2): WBPaper00047042; WBPaper00048517 | enriched, WBPaper00061340
- srab-4 (Serpentine Receptor, class AB (Class A-like)): WBPaper00024667
- srg-14 (Serpentine receptor class gamma-14): WBPaper00053510
- unc-25 (Glutamate decarboxylase;Glutamate decarboxylase 1): WBPaper00001759; WBPaper00003350; WBPaper00003619; 3 more | enriched, WBPaper00061340; WBPaper00061651
- unc-46 (Lysosome-associated membrane glycoprotein 5): WBPaper00050266; WBPaper00060815 | enriched, WBPaper00061340; WBPaper00061651
- unc-47 (Vesicular GABA transporter): WBPaper00002911; WBPaper00003619; WBPaper00050266 | enriched, WBPaper00061340; WBPaper00061651
- unc-7 (Innexin;Innexin unc-7): WBPaper00034741
- unc-9 (Innexin;Innexin unc-9): WBPaper00034741
- wrk-1 (Ig-like domain-containing protein): WBPaper00033047
- zag-1 (Zinc finger E-box-binding homeobox protein zag-1): WBPaper00055360; WBPaper00060123

Genes expressed here: WBPaper00060123 (10):
- ceh-74 (Homeobox domain-containing protein)
- ceh-82 (Homeobox domain-containing protein)
- ceh-30 (Homeobox protein ceh-30)
- ceh-41 (Homeobox domain-containing protein)
- ceh-58 (Homeobox domain-containing protein)
- ceh-88 (Homeobox domain-containing protein)
- ceh-38 (Homeobox protein ceh-38;One cut domain family member)
- ceh-21 (Homeobox protein ceh-21)
- ceh-39 (Homeobox protein ceh-39)
- ceh-100 (Homeobox domain-containing protein)

Genes expressed here: enriched, WBPaper00061340 (269):
acp-1, acr-12, acr-9, aha-1, ape-1, asm-2, asp-4, atat-2, atf-2, atln-2, avr-15, B0198.2, B0222.15, B0250.18, B0511.2, B0563.1, blos-9, bris-1, C01G5.25, C05E11.3, C05G5.5, C07E3.4, C11E4.6, C11H1.7, C13F10.5,
C13G3.1, C14A11.5, C15H11.11, C18D1.2, C31H1.1, C31H5.5, C32B5.18, C32B5.6, C32B5.7, C34E11.2, C36B1.11, C39F7.1, C40A11.4, C40H5.2, C44B11.6, C46H11.10, C53C11.5, C54E10.6, cab-1, cal-4, calf-1, cank-26, cbp-2, cccp-1, ccdc-149,
ccr-4, cdh-1, cdh-9, cdka-1, ceh-24, cfz-2, cgef-1, clc-7, clec-99, cnd-1, coh-1, crml-1, D2005.6, daf-37, dbl-1, del-8, dhs-30, dop-3, eat-16, enu-3.5, eva-1, F11C1.7, F11C7.2, F13E9.11, F13H10.1,
F14H3.4, F15G9.1, F16B12.1, F18A11.5, F21F3.6, F22F4.5, F25E5.16, F26A1.3, F28E10.1, F32B4.5, F32D8.15, F36H1.11, F36H1.3, F36H9.7, F38B6.3, F38B6.6, F38E1.6, F39B2.3, F40F8.1, F47G4.4, F48E3.6, F49H12.3, F53A2.1, F54E4.3, F55C12.4,
F56F10.2, F57C9.6, F57H12.5, F59B8.1, far-1, fbxb-42, fbxb-43, fbxb-44, fbxb-74, fbxb-77, feh-1, flp-5, flp-9, fmi-1, fmil-1, frm-3, glna-3, glt-1, gogo-1, gopc-1, gpc-2, gpr-158, grd-4, H09G03.1, hil-7,
hinf-1, hlh-13, hot-1, hot-8, igcm-4, iglr-3, ina-1, ipla-3, jkk-1, jnk-1, K01F9.2, K02E10.5, K08E7.6, K10C8.4, kal-1, klu-1, kmo-2, kpc-1, kri-1, lelo-3, lgc-52, lgx-1, lin-2, lon-2, lron-11,
lron-13, M05D6.3, M117.1, M176.5, M60.6, M7.8, M70.3, mab-20, mec-7, mig-10, mig-13, mig-39, mina-1, mps-2, nlp-10, nlp-35, nlp-57, nlp-64, nlp-71, nlr-1, nmtn-1, nrsn-1, nrx-1, nssp-42, nssp-56,
nssp-6, nssp-60, nssp-84, parg-2, pct-1, pdxk-1, pes-4, pgal-1, pghm-1, pmp-3, pqe-1, ptr-5, R01H2.7, R04B3.2, rab-19, rab-3, rab-37, rabi-1, rcq-5, rgs-6, ric-19, rsf-1, sbt-1, scl-1, scl-2,
scl-3, sdz-10, ser-7, shw-1, slc-17.1, snap-1, sng-1, soap-1, sol-2, spe-12, spig-12, srh-125, ssq-1, str-144, str-249, sul-1, syd-1, syd-9, T02E1.8, T04A8.18, T04F8.9, T06F4.1, T10B5.4, T14B4.8, T23D8.3,
T23F6.3, T24B8.4, T24D5.2, T28D6.4, tbc-18, tbc-7, tiam-1, tre-3, trpa-2, tsp-20, tsp-7, tspo-1, ttr-3, twk-7, ubh-2, uev-1, ugt-50, unc-1, unc-104, unc-16, unc-41, unc-79, W01A11.7, W01C8.5, Y106G6G.2,
Y32H12A.6, Y37E11AL.2, Y38H6A.5, Y47H10A.4, Y50E8A.5, Y51H4A.1, Y54E10BL.3, Y59C2A.1, Y64G10A.7, Y69A2AR.1, Y6B3B.7, Y73F8A.5, ZC15.10, ZC443.2, ZC443.4, ZK1067.4, ZK1290.14, ZK287.1, zmp-5

Genes expressed here: enriched, WBPaper00061340; WBPaper00061651 (10):
- F14F9.5 (uncharacterized protein)
- EGAP1.1 (uncharacterized protein)
- fkh-10 (Fork-head domain-containing protein)
- egl-21 (Carboxypeptidase E)
- vap-1 (SCP domain-containing protein)
- dhrr-1 (G_PROTEIN_RECEP_F2_4 domain-containing protein)
- nhr-67 (Nuclear hormone receptor family member nhr-67)
- lev-1 (Acetylcholine receptor subunit beta-type lev-1)
- AH9.6 (uncharacterized protein)
- tpan-1 (Antitoxin)

Genes expressed here: enriched, WBPaper00061651 (26):
C08G5.7, ctc-1, hot-7, K07C11.8, nuc-1, unc-54, R10H10.4, T05H10.1, nlp-81, ric-7, W03G11.4, cox-5B, H10D18.5, Y10G11A.1, C17F4.8, T04A11.1, mab-21, nlp-52, nssp-19, H01G02.3, unc-43, magu-2, ZK742.6, T20B3.14, DH11.5,
nlp-78

Identifier: WBbt:0005023
Parent terms: is a RME; is a head neuron; part of anterior ganglion (post)
